Organism: Homo sapiens
Source: Rat Genome Database disease ontology annotations
Evidence codes: IAGP association of genotype and phenotype

Genes annotated directly (1):
- GGN (gametogenetin): IAGP from ClinVar; IAGP from OMIM; IAGP from ClinVar PMID:25741868

Disease: spermatogenic failure 69
A spermatogenic failure characterized by partial globozoospermia that has material basis in homozygous mutation in the GGN on chromosome 19q13.2.
Identifier: DOID:0070568
Synonyms: GGN-RELATED CONDITION; SPGF69
Parent terms: is a autosomal recessive disease; is a spermatogenic failure
